Organism: Homo sapiens
Source: MSigDB 2026.2.Hs, GO biological process

Members (9):
LIN7C, PDZD11, SLC18A3, AGRN, MUSK, MYCBP2, LIN7A, LIN7B, DCTN1

Gene list: GOBP_REGULATION_OF_NEUROMUSCULAR_JUNCTION_DEVELOPMENT
regulation of neuromuscular junction development
Exact source: GO:1904396
